classic galactosemia
Drosophila melanogaster, Alliance of Genome Resources disease annotations

A galactosemia that has material basis in homozygous or compound heterozygous mutation in the GALT gene on chromosome 9p13.3.

Identifier: DOID:0111459
Synonyms: classic galactosemias; GALAC1; galactose 1 phosphate uridyltransferase deficiency; galactose 1 phosphate uridyl transferase deficiency disease; galactose 1 phosphate uridylyltransferase deficiency; galactosemia I
Parent terms: is a autosomal recessive disease; is a galactosemia
Evidence codes: IEA electronic annotation

Associated genes (1):
- Galt (Galactose-1-phosphate uridylyltransferase): implicated, CEA (Galt<Δ1AP2>) PMID:27562100; CEA (Galt<3>) PMID:38960603 | implicated via orthology, IEA based on GALT (Hsa), Galt (Rno), galt (Dre)
